Organism: Homo sapiens
Source: Enrichr library Elsevier Pathway Collection
Set type: genes taking part in a curated pathway
Resource: http://www.transgene.ru/disease-pathways/

Genes (15):
PPARA, LEP, LMNA, UCP3, UCP2, SREBF1, ACACA, RETN, LPL, ACACB, AGPAT2, ACOX1, PPARG, SLC2A4, FASN

Gene list: Familial Partial Lipodystrophy Type 2 Progression (Hypothesis)
